KM-H2
Homo sapiens, Harmonizome dataset Sanger Dependency Map Cancer Cell Line Proteomics

cell line derived from Hodgkin's Lymphoma Metastasis (Cell Model Passports, SIDM01018)

Link: https://cellmodelpassports.sanger.ac.uk/passports/SIDM01018
Set type: cell line
Association: gene-cell line associations by differential expression of genes across cell lines
Measurement: protein expression by mass spectrometry

Higher abundance (100):
- AAMP (angio associated migratory cell protein)
- ABCF2 (ATP binding cassette subfamily F member 2)
- BACC1 (BPTF associated chromatin complex component 1)
- BANF1 (barrier to autointegration nuclear assembly factor 1)
- BCCIP (BRCA2 and CDKN1A interacting protein)
- BRD4 (bromodomain containing 4)
- C12orf57 (chromosome 12 open reading frame 57)
- C1orf174 (chromosome 1 open reading frame 174)
- C5orf22 (chromosome 5 open reading frame 22)
- CCDC50 (coiled-coil domain containing 50)
- CCL5 (C-C motif chemokine ligand 5)
- CD40 (CD40 molecule)
- CDC37 (cell division cycle 37, HSP90 cochaperone)
- CDK5 (cyclin dependent kinase 5)
- CHTF8 (chromosome transmission fidelity factor 8)
- CLIP2 (CAP-Gly domain containing linker protein 2)
- CPSF2 (cleavage and polyadenylation specific factor 2)
- CR2 (complement C3d receptor 2)
- CREB1 (cAMP responsive element binding protein 1)
- CSTF2 (cleavage stimulation factor subunit 2)
- CYB5R2 (cytochrome b5 reductase 2)
- DDX19A (DEAD-box helicase 19A)
- DHRS2 (dehydrogenase/reductase 2)
- E2F4 (E2F transcription factor 4)
- EDC3 (enhancer of mRNA decapping 3)
- EDC4 (enhancer of mRNA decapping 4)
- EIF1 (eukaryotic translation initiation factor 1)
- EIF2D (eukaryotic translation initiation factor 2D)
- EPS15 (epidermal growth factor receptor pathway substrate 15)
- ERI3 (ERI1 exoribonuclease family member 3)
- FEN1 (flap structure-specific endonuclease 1)
- FHOD1 (formin homology 2 domain containing 1)
- FUS (FUS DNA/RNA binding protein)
- GALM (galactose mutarotase)
- GEMIN8 (gem nuclear organelle associated protein 8)
- HMGCS1 (3-hydroxy-3-methylglutaryl-CoA synthase 1)
- HSPG2 (heparan sulfate proteoglycan 2)
- ICAM1 (intercellular adhesion molecule 1)
- INIP (INTS3 and NABP interacting protein)
- IRF2BPL (interferon regulatory factor 2 binding protein like)
- IST1 (IST1 factor associated with ESCRT-III)
- JUNB (JunB proto-oncogene, AP-1 transcription factor subunit)
- LARP4B (La ribonucleoprotein 4B)
- LINC00428 (long independently transcribed non-coding RNA 428)
- LSP1 (lymphocyte specific protein 1)
- MAGEA10 (MAGE family member A10)
- MAGEA4 (MAGE family member A4)
- MAGI1 (membrane associated guanylate kinase, WW and PDZ domain containing 1)
- MAPKAPK5 (MAPK activated protein kinase 5)
- MAX (MYC associated transcriptional regulator X)
- MPHOSPH6 (M-phase phosphoprotein 6)
- MSRA (methionine sulfoxide reductase A)
- MYL6B (myosin light chain 6B)
- NAP1L1 (nucleosome assembly protein 1 like 1)
- NECAB2 (N-terminal EF-hand calcium binding protein 2)
- NECAP2 (NECAP endocytosis associated 2)
- NFKB1 (nuclear factor kappa B subunit 1)
- NFKB2 (nuclear factor kappa B subunit 2)
- NFYB (nuclear transcription factor Y subunit beta)
- NKAP (NFKB activating protein)
- NKIRAS2 (NFKB inhibitor interacting Ras like 2)
- NOM1 (nucleolar protein with MIF4G domain 1)
- NUBP1 (NUBP iron-sulfur cluster assembly factor 1, cytosolic)
- NUP214 (nucleoporin 214)
- NUP62 (nucleoporin 62)
- NUTF2 (nuclear transport factor 2)
- OTUD4 (OTU deubiquitinase 4)
- OXLD1 (oxidoreductase like domain containing 1)
- PAH (phenylalanine hydroxylase)
- PARK7 (Parkinsonism associated deglycase)
- PPA1 (inorganic pyrophosphatase 1)
- PPM1A (protein phosphatase, Mg2+/Mn2+ dependent 1A)
- PPM1B (protein phosphatase, Mg2+/Mn2+ dependent 1B)
- PPM1F (protein phosphatase, Mg2+/Mn2+ dependent 1F)
- PRCC (proline rich mitotic checkpoint control factor)
- PRPF18 (pre-mRNA processing factor 18)
- RAD23A (RAD23 nucleotide excision repair protein A)
- RBBP7 (RB binding protein 7, chromatin remodeling factor)
- REL (REL proto-oncogene, NF-kB subunit)
- RELB (RELB proto-oncogene, NF-kB subunit)
- RIF1 (replication timing regulatory factor 1)
- RNF126 (ring finger protein 126)
- RUVBL1 (RuvB like AAA ATPase 1)
- SART1 (spliceosome associated factor 1, recruiter of U4/U6.U5 tri-snRNP)
- SESN2 (sestrin 2)
- SH3KBP1 (SH3 domain containing kinase binding protein 1)
- SMARCA2 (SWI/SNF related BAF chromatin remodeling complex subunit ATPase 2)
- SRCAP (Snf2 related CREBBP activator protein)
- SS18 (SS18 subunit of BAF chromatin remodeling complex)
- SSU72 (SSU72 homolog, RNA polymerase II CTD phosphatase)
- STAMBP (STAM binding protein)
- TERF2IP (TERF2 interacting protein)
- TLE3 (TLE family member 3, transcriptional corepressor)
- TRAPPC12 (trafficking protein particle complex subunit 12)
- TSSC4 (tumor suppressing subtransferable candidate 4)
- UBQLN2 (ubiquilin 2)
- UBR7 (ubiquitin protein ligase E3 component n-recognin 7)
- UBXN1 (UBX domain protein 1)
- VPS4A (vacuolar protein sorting 4 homolog A)
- ZFAND6 (zinc finger AN1-type containing 6)

Lower abundance (98):
ABHD10 ADPGK ALMS1 ASB9 ATP1B1 BCKDK CCDC9 CENPB CENPP CHPF CISD1 CPD CTHRC1 CTNNA2 DDOST DHX36 DIMT1 DNAJB4 EIF4A3 ENTPD8 ERCC6 ERGIC1 ERGIC3 FAM162A FASTKD2
FASTKD4 FUCA1 GALK2 GSK3B GUSB HEATR3 HOXA10 HSCB IER3IP1 IGHVII-60-1 ISCA1 ITGAV L2HGDH LOC100129636 LOC105373349 LOC105377427 LOC440792 MARK2 MCAT MGME1 MMGT1 MPC1 MPRIP MRPL15 MTCH1
MTHFD1L NDUFA13 NDUFA9 NLE1 NUCLEOLINP2 NUP205 OGDH OVCA2 OXSM PHGDH PHYKPL PKP3 PLEKHA7 POGLUT1 POLDIP2 PPP2CB PRPF8 PTK2 RAB10 RAB15 RAB2A RAB6A RMDN3 RPN2 RTN4IP1
SCAMP1 SDHA SEC22B SHC1 SHOC2 SLC30A7 SPCS3 STX18 TAF5 TMEM245 TMEM33 TMX4 TOMM40 TOMM5 TRA2A TRMT10C TRPT1 U2SURP VDAC3 VPS26A VPS35 ZBTB18 ZFAND3
